Compound: PD230263
Species: Homo sapiens
Database: Probes & Drugs

Targets (5):
- F2 (coagulation factor II, thrombin): biochemical pActivity 4.31
- PAX8 (paired box 8): cellular pActivity 5.25
- POLB (DNA polymerase beta): biochemical pActivity 5.45
- PSMD14 (proteasome 26S subunit, non-ATPase 14): biochemical pActivity 4.53
- RORC (RAR related orphan receptor C): biochemical pActivity 4.58
